Phenotype: increased placenta intervillous maternal lacunae size
Species: Mus musculus
Database: Mouse Genome Informatics, Mammalian Phenotype annotations of single-gene genotypes
Description: increased size of the spaces of the placenta occupied by maternal blood, into which the fetal labyrinth villi project
Identifier: MP:0011529
Synonyms: increased maternal placental labyrinth lumen size; increased placenta intervillous maternal space size; increased placenta maternal blood lumen size; increased placenta maternal blood space size
Parent terms: is a abnormal placenta intervillous maternal lacunae morphology

Genes whose perturbation gives this phenotype (4):
- Adgrg6 (adhesion G protein-coupled receptor G6): Adgrg6<em2Jlp>/Adgrg6<em2Jlp> PMID:34767447
- Gcm1 (glial cells missing homolog 1): Gcm1<tm1Jcc>/Gcm1<+> PMID:22275534
- Llgl2 (LLGL2 scribble cell polarity complex component): Llgl2<Gt(XS0846)Wtsi>/Llgl2<Gt(XS0846)Wtsi> PMID:21606200
- Tgif1 (TGFB-induced factor homeobox 1): Tgif1<tm1.1Caw>/Tgif1<+> PMID:23459932; Tgif1<tm1.1Caw>/Tgif1<tm1.1Caw> PMID:23459932
